arap2
Homo sapiens, Harmonizome dataset GeneRIF Biological Term Annotations

ArfGAP with RhoGAP domain, ankyrin repeat and PH domain 2. The protein encoded by this gene contains ARF-GAP, RHO-GAP, ankyrin repeat, RAS-associating, and pleckstrin homology domains. The protein is a phosphatidylinositol (3,4,5)-trisphosphate-dependent Arf6 GAP that binds RhoA-GTP, but it lacks the predicted catalytic arginine in the RHO-GAP domain and does not have RHO-GAP activity. The protein associates with focal adhesions and functions downstream of RhoA to regulate focal adhesion dynamics. [provided by RefSeq, Sep 2008] (NCBI Entrez Gene Database, 116984)

Set type: biological term
Association: gene-biological term associations from literature-supported statements describing functions of genes
Measurement: association by literature curation

Genes (5):
- ACAP1 (ArfGAP with coiled-coil, ankyrin repeat and PH domains 1)
- ARAP2 (ArfGAP with RhoGAP domain, ankyrin repeat and PH domain 2)
- ARF6 (ARF GTPase 6)
- RAC1 (Rac family small GTPase 1)
- RHOA (ras homolog family member A)
